Organism: Rattus norvegicus
Source: Rat Genome Database disease ontology annotations
Evidence codes: ISO sequence orthology

Genes annotated directly (1):
- Mme (membrane metallo-endopeptidase): ISO from OMIM; ISO from ClinVar PMID:20692264

Disease: cerebellar ataxia type 43
An autosomal dominant cerebellar ataxia characterized by adult-onset, slowly progressive, gait and limb ataxia, often associated with peripheral neuropathy typically affecting the motor system that has material basis in heterozygous mutation in MME on chromosome 3q25.2.
Identifier: DOID:0111745
Synonyms: SCA43; spinocerebellar ataxia 43
Parent terms: is a autosomal dominant cerebellar ataxia
